RRAS
Homo sapiens, Enrichr library BioPlex 2017

Set type: proteins that physically interact with the named protein or belong to its complex
Resource: http://bioplex.hms.harvard.edu/

Genes (13):
- IL36RN (interleukin 36 receptor antagonist)
- PRDM1 (PR/SET domain 1)
- SSC5D (scavenger receptor cysteine rich family member with 5 domains)
- SLC25A41 (solute carrier family 25 member 41)
- NCSTN (nicastrin)
- RIN1 (Ras and Rab interactor 1)
- BZW2 (basic leucine zipper and W2 domains 2)
- JSRP1 (junctional sarcoplasmic reticulum protein 1)
- SDC1 (syndecan 1)
- TMEM185A (transmembrane protein 185A)
- CCNL2 (cyclin L2)
- CRH (corticotropin releasing hormone)
- ITLN1 (intelectin 1)
